# supraspliceosomal complex

Organism: Bos taurus
Source: Gene Ontology annotations
Aspect: cellular component
Evidence codes: ISS sequence or structural similarity

Multicomponent complex of RNA and proteins that is composed of four active spliceosomes, termed native spliceosomes, connected to each other by the pre-mRNA. The supraspliceosome is the nuclear machine where the pre-mRNA processing takes place, like the 5'-end capping, 3'-end cleavage, splicing and editing.

Genes annotated directly (1):
- RBMXL2 (RBMX like 2): part of, ISS

Identifier: GO:0044530
Synonyms: supraspliceosome complex
Parent terms: is a spliceosomal complex
